Organism: Homo sapiens
Source: Enrichr library IDG Drug Targets 2022
Set type: protein targets of a drug or compound
Resource: https://drugcentral.org/

Genes (32):
ADRA1A, ADRA1B, ADRA1D, CHRM1, CHRM2, CHRM3, CHRM4, CHRM5, CSN2, DRD1, DRD2, DRD3, DRD4, DRD5, HLA-A, HRH1, HTR1A, HTR1B, HTR1D, HTR1E, HTR1F, HTR2A, HTR2B, HTR2C, HTR5A,
HTR6, HTR7, SCN1A, SCN2A, SCN3A, SIGMAR1, SLC18A3

Gene list: Spiperone
